Organism: Homo sapiens
Source: DSigDB
Evidence: PubChem bioassay activity

Targets (8):
- ATAD5 (ATPase family AAA domain containing 5): Potency 18.3489 uM
- ATXN2 (ataxin 2): Potency 15.8489 uM; Potency 19.9526 uM
- CYP1A2 (cytochrome P450 family 1 subfamily A member 2)
- CYP2D6 (cytochrome P450 family 2 subfamily D member 6 (gene/pseudogene)): Potency 0.3162 uM
- CYP3A4 (cytochrome P450 family 3 subfamily A member 4): Potency 0.3162 uM
- MAPK1 (mitogen-activated protein kinase 1): Potency 19.9526 uM
- MTOR (mechanistic target of rapamycin kinase): Potency 10.3992 uM
- THPO (thrombopoietin): Potency 12.5893 uM

Compound: Mibefradil
